# oxidoreductase activity, acting on the CH-OH group of donors, NAD or NADP as acceptor

Organism: Candidozyma auris
Source: Gene Ontology annotations
Aspect: molecular function
Evidence codes: IEA electronic annotation

Catalysis of an oxidation-reduction (redox) reaction in which a CH-OH group acts as a hydrogen or electron donor and reduces NAD+ or NADP.

Genes annotated directly: enables, IEA (45):
- B9J08_000229
- B9J08_000320
- B9J08_000694
- B9J08_000755
- B9J08_000764
- B9J08_000980
- B9J08_001067
- B9J08_002627
- B9J08_002688
- B9J08_002770
- B9J08_003180
- B9J08_003267
- B9J08_003449
- B9J08_003463
- B9J08_003466
- B9J08_003684
- B9J08_004224
- B9J08_005183
- B9J08_005497
- CJI97_000149
- CJI97_000230
- CJI97_000320
- CJI97_000695
- CJI97_000756
- CJI97_000765
- CJI97_000938
- CJI97_000999
- CJI97_001008
- CJI97_001367
- CJI97_001894
- CJI97_002489
- CJI97_002740
- CJI97_002825
- CJI97_003252
- CJI97_003299
- CJI97_003514
- CJI97_003523
- CJI97_003540
- CJI97_003759
- CJI97_003835
- CJI97_004289
- CJI97_004648
- CJI97_005267
- CJI97_005579
- HMG1 (hydroxymethylglutaryl-CoA reductase (NADPH) HMG1)

Further genes annotated to more specific terms (14):
- B9J08_001934
- B9J08_003763
- B9J08_004496
- B9J08_004941
- CJI97_004902
- CJI97_002824
- B9J08_000075
- CJI97_004081
- CJI97_000080
- CJI97_002595
- B9J08_000989
- B9J08_000920
- CJI97_002234
- CJI97_003537

Identifier: GO:0016616
Parent terms: is a oxidoreductase activity, acting on CH-OH group of donors
Child terms with annotated genes: 3-isopropylmalate dehydrogenase activity (1); IMP dehydrogenase activity (2); glucose-6-phosphate dehydrogenase activity (1); histidinol dehydrogenase activity (1); hydroxymethylglutaryl-CoA reductase (NADPH) activity (1); isocitrate dehydrogenase [NAD(P)+] activity (4); ketol-acid reductoisomerase activity (1); malate dehydrogenase (decarboxylating) (NAD+) activity (1); phosphogluconate dehydrogenase (decarboxylating) activity (2); shikimate 3-dehydrogenase (NADP+) activity (3); 2-dehydropantoate 2-reductase activity (5); 5-amino-6-(5-phosphoribosylamino)uracil reductase activity (1); alcohol dehydrogenase [NAD(P)+] activity (2); L-malate dehydrogenase (NAD+) activity (3); steroid dehydrogenase activity, acting on the CH-OH group of donors, NAD or NADP as acceptor (2); D-xylulose reductase activity (1); indole-3-acetaldehyde reductase (NADPH) activity (1); glycerol-3-phosphate dehydrogenase [NAD(P)+] activity (1); S-(hydroxymethyl)glutathione dehydrogenase [NAD(P)+] activity (1)
